# Experimental Autoimmune Neuritis

Organism: Mus musculus
Source: Rat Genome Database disease ontology annotations
Evidence codes: IDA direct assay; IEP expression pattern; IMP mutant phenotype; ISO sequence orthology

An experimental animal model for the demyelinating disease of GUILLAINE-BARRE SYNDROME. In the most frequently used protocol, animals are injected with a peripheral nerve tissue protein homogenate. After approximately 2 weeks the animals develop a neuropathy secondary to a T cell-mediated autoimmune response directed towards the MYELIN P2 PROTEIN in peripheral nerves. Pathologic findings include a perivascular accumulation of macrophages and T lymphocytes in the peripheral nervous system, similar to that seen in the Guillaine-Barre syndrome. (From Adams et al., Principles of Neurology, 6th ed, p1314; J Neuroimmunol 1998 Apr 1;84(1):40-52)

Genes annotated directly (37):
- Adam8 (a disintegrin and metallopeptidase domain 8): IMP PMID:9670863
- Aif1 (allograft inflammatory factor 1): ISO PMID:15710454
- Anxa1 (annexin A1): ISO PMID:10603033
- App (amyloid beta precursor protein): treatment, ISO PMID:28446186
- Cav1 (caveolin 1, caveolae protein): ISO PMID:17234162
- Ccr1 (C-C motif chemokine receptor 1): IEP PMID:20500551
- Cd14 (CD14 antigen): severity, ISO PMID:19162137
- Cd28 (CD28 antigen): ISO PMID:12864982
- Cd40 (CD40 antigen): ISO PMID:17188497
- Cd40lg (CD40 ligand): ISO PMID:17188497
- Cd59b (CD59b antigen): ISO PMID:10450801
- Cx3cl1 (C-X3-C motif chemokine ligand 1): ISO PMID:18448252
- Cx3cr1 (C-X3-C motif chemokine receptor 1): ISO PMID:18448252
- Dcc (DCC netrin 1 receptor): ISO PMID:16337279
- Dhodh (dihydroorotate dehydrogenase): treatment, ISO PMID:11522581
- Epas1 (endothelial PAS domain protein 1): ISO PMID:23603807
- Epo (erythropoietin): ISO PMID:20361946
- Foxp3 (forkhead box P3): ISO PMID:30464413
- Havcr2 (hepatitis A virus cellular receptor 2): disease progression, ISO PMID:21784136
- Hif1a (hypoxia inducible factor 1, alpha subunit): ISO PMID:23603807
- Hmgcr (3-hydroxy-3-methylglutaryl-Coenzyme A reductase): disease progression, ISO PMID:17286627
- Ifnb1 (interferon beta 1, fibroblast): ameliorates, ISO PMID:10494101
- Il17a (interleukin 17A): IDA PMID:10785455; ISO PMID:19207263
- Il1b (interleukin 1 beta): treatment, ISO PMID:18400050
- Il5 (interleukin 5): treatment, ISO PMID:22310911
- Mmp7 (matrix metallopeptidase 7): ISO PMID:9546322
- Mmp9 (matrix metallopeptidase 9): ISO PMID:9546322
- Nos2 (nitric oxide synthase 2, inducible): ISO PMID:15144861
- Ptgs1 (prostaglandin-endoperoxide synthase 1): ISO PMID:12916703
- Ptgs2 (prostaglandin-endoperoxide synthase 2): ISO PMID:12916703
- Rhoa (ras homolog family member A): ISO PMID:17367505
- Spp1 (secreted phosphoprotein 1): ISO PMID:15531104
- Tlr2 (toll-like receptor 2): severity, ISO PMID:19162137
- Tlr4 (toll-like receptor 4): ISO PMID:18434754
- Tlr9 (toll-like receptor 9): ISO PMID:18434754
- Tnf (tumor necrosis factor): treatment, ISO PMID:18400050
- Trem1 (triggering receptor expressed on myeloid cells 1): ISO PMID:28260057 | ameliorates, ISO PMID:28260057

Identifier: DOID:9006647
Synonyms: EAN (Experimental Allergic Neuritis); EAN (Experimental Autoimmune Neuritis); Experimental Allergic Neuritis; experimental autoimmune neuropathies; experimental autoimmune neuropathy
Parent terms: is a neuritis; is a Experimental Nervous System Autoimmune Disease
